TP53 (Homo sapiens): relations recorded in curated interaction databases (part 4 of 4)

TP53 interacts with SLC16A8 (BioGRID) [PMID 32807901]; SLC1A5 (BioGRID) [PMID 32807901]; SLC25A10 (IntAct/BioGRID) [PMID 35140242]; SLC25A13 (IntAct/BioGRID) [PMID 35140242]; SLC25A3 (BioGRID) [PMID 32807901]; SLC25A5 (BioGRID) [PMID 25144556, 32807901]; SLC25A6 (BioGRID) [PMID 32807901]; SLC26A6 (BioGRID) [PMID 32807901]; SLC29A1 (BioGRID) [PMID 32807901]; SLC2A1 (BioGRID) [PMID 32807901]; SLC2A12 (BioGRID) [PMID 23443559]; SLC35B2 (BioGRID) [PMID 32807901]; SLC35F2 (BioGRID) [PMID 32807901]; SLC35F6 (BIND) [PMID 15780936, 16009130]; SLC37A1 (BIND) [PMID 14980218]; SLC38A1 (BioGRID) [PMID 32807901]; SLC38A2 (BioGRID) [PMID 32807901]; SLC39A14 (BioGRID) [PMID 32807901]; SLC3A2 (BioGRID) [PMID 32807901]; SLC5A6 (BioGRID) [PMID 32807901]; SLC5A7 (BioGRID) [PMID 34562520]; SLC6A15 (BioGRID) [PMID 32807901]; SLC7A1 (BioGRID) [PMID 32807901]; SLC7A5 (BioGRID) [PMID 32807901]; SLC9A9 (IntAct/BioGRID) [PMID 27229929].
TP53 interacts with SLCO1A2 (BioGRID) [PMID 18624398]; SLU7 (BIND) [PMID 15016801]; SMAD1 (BioGRID) [PMID 22588298]; SMAD2 (IntAct/BioGRID/HPRD) [PMID 12732139, 19345189, 19580641, 25241761, 25670079]; SMAD3 (IntAct/BioGRID/HPRD) [PMID 12732139, 19345189, 24157709]; SMAD7 (BioGRID) [PMID 17172861]; SMARCA1 (BioGRID) [PMID 32807901]; SMARCA4 (IntAct/BioGRID/HPRD) [PMID 11950834, 17666433, 18303029, 19448667, 21900401, 33476981]; SMARCA5 (IntAct/BioGRID) [PMID 25609649, 32807901]; SMARCAL1 (IntAct) [PMID 22653443]; SMARCB1 (BioGRID/HPRD) [PMID 11950834]; SMARCC1 (IntAct/BioGRID/HPRD) [PMID 11950834, 18303029]; SMARCD1 (BioGRID/HPRD) [PMID 18303029]; SMARCD2 (BioGRID) [PMID 20308539]; SMC5 (BioGRID) [PMID 32807901]; SMC6 (IntAct) [PMID 34591642]; SMG1 (BIND) [PMID 15175154]; SMG5 (IntAct/BioGRID) [PMID 22653443, 25609649, 34591612]; SMG7 (IntAct/BioGRID) [PMID 22653443, 27462439]; SMN1 (IntAct/BioGRID/HPRD) [PMID 11704667, 21900206]; SMN2 (IntAct/BioGRID/HPRD) [PMID 11704667, 21900206]; SMTN (BioGRID) [PMID 32807901]; SMURF1 (BioGRID) [PMID 20484049, 34662580]; SMYD2 (IntAct/DIP/BioGRID/HPRD) [PMID 17108971, 17805299, 18065756, 21782458, 25609649]; SMYD3 (BioGRID) [PMID 31002112].
TP53 interacts with SNAI1 (IntAct/BioGRID) [PMID 20385133, 28067227]; SNAI2 (BioGRID) [PMID 23851495]; SNAP29 (BIND) [PMID 14980218]; SND1 (BioGRID) [PMID 32807901]; SNRNP70 (BioGRID) [PMID 32807901]; SNRPA (BIND) [PMID 16009130]; SNRPA1 (BioGRID) [PMID 29653964, 34266953]; SNRPD1 (IntAct) [PMID 27229929]; SNRPD2 (BIND) [PMID 16009130]; SNRPD3 (BioGRID) [PMID 23443559]; SNRPF (BIND) [PMID 15735750, 15897882, 16009130]; SNRPN (IntAct/BioGRID/HPRD) [PMID 16169070]; SNW1 (BioGRID) [PMID 23443559, 34795231]; SNX2 (BioGRID) [PMID 32807901]; SNX3 (BIND) [PMID 15660129, 15674334, 15856012, 15989967, 16009130]; SNX5 (IntAct/BioGRID) [PMID 34591612]; SOAT1 (BioGRID) [PMID 32807901]; SOAT2 (BIND) [PMID 15735750, 15897882, 16009130]; SOCS1 (BioGRID) [PMID 20005840, 27236107, 29991678, 31101761]; SOD1 (BIND) [PMID 14980218]; SOS2 (BioGRID) [PMID 32203420]; SOX15 (IntAct/BioGRID) [PMID 35140242]; SOX4 (IntAct/DIP/BioGRID) [PMID 19234109]; SP1 (BIND/IntAct/DIP/BioGRID/HPRD) [PMID 8463313, 9492043, 9685344, 11384995, 12665570, 15574328 and 15 more]; SP100 (BioGRID) [PMID 31753913].
TP53 interacts with SP110 (BIND/BioGRID) [PMID 15780936, 16009130, 31753913]; SP3 (BioGRID/HPRD) [PMID 12665570, 15790310]; SPAG9 (BioGRID) [PMID 32807901]; SPATA1 (BioGRID) [PMID 32807901]; SPATA46 (BioGRID) [PMID 33961781]; SPATA6L (BioGRID) [PMID 32807901]; SPCS1 (BioGRID) [PMID 32807901]; SPCS2 (BioGRID) [PMID 32807901]; SPEG (BIND) [PMID 15780936, 16009130]; SPICE1 (IntAct/BioGRID) [PMID 26638075]; SPIN1 (BioGRID) [PMID 32807901]; SPNS1 (BioGRID) [PMID 32807901]; SPRING1 (IntAct) [PMID 20227041]; SPSB1 (BioGRID) [PMID 20308539]; SPTA1 (BioGRID) [PMID 32807901]; SPTBN4 (BIND) [PMID 16009130]; SQSTM1 (BioGRID) [PMID 16793543, 25144556, 27031960, 35216629, 35439056]; SRC (BioGRID) [PMID 25071020]; SREBF1 (IntAct) [PMID 22265415]; SREBF2 (IntAct) [PMID 22265415]; SRP72 (BioGRID) [PMID 32807901]; SRP9 (BioGRID) [PMID 35271311]; SRPK1 (IntAct/BioGRID) [PMID 21130767, 32807901]; SRSF1 (BioGRID) [PMID 20805487]; SRSF6 (BioGRID) [PMID 25144556].
TP53 interacts with SSB (BioGRID) [PMID 31152661]; SSBP1 (BioGRID) [PMID 19066201]; SSMEM1 (BioGRID) [PMID 32807901]; SSRP1 (BioGRID) [PMID 32807901]; SSTR3 (HPRD) [PMID 8961277]; SSX2IP (IntAct/BioGRID) [PMID 26638075]; STAMBP (BioGRID) [PMID 27561390]; STAR (BIND) [PMID 14623878, 15607964, 15674334]; STARD10 (IntAct/BioGRID) [PMID 27229929]; STAT3 (BioGRID) [PMID 32807901]; STAT6 (BioGRID) [PMID 20121258]; STATH (IntAct) [PMID 20227041]; STBD1 (BioGRID) [PMID 32807901]; STIL (BioGRID) [PMID 34079125]; STING1 (BioGRID) [PMID 30193098]; STIP1 (IntAct/BioGRID) [PMID 32814053, 33239621, 35140242]; STK11 (IntAct/BioGRID/HPRD) [PMID 11430832, 21317932, 28205554, 33961781]; STK11IP (BIND) [PMID 15780936, 16009130]; STK38 (BioGRID) [PMID 32807901]; STK4 (IntAct/BioGRID/HPRD) [PMID 12384512, 25241761]; STMN1 (IntAct) [PMID 25857266]; STRAP (IntAct/BioGRID) [PMID 34591612]; STT3A (BIND/BioGRID) [PMID 15016801, 32807901]; STT3B (BioGRID) [PMID 32807901]; STUB1 (IntAct/BioGRID) [PMID 15001357, 15911628, 17666403, 18223694, 20618441, 21268072 and 12 more].
TP53 interacts with STX5 (IntAct/BioGRID/HPRD) [PMID 16169070]; SUB1 (BioGRID) [PMID 17785449]; SULT1E1 (IntAct/BioGRID/HPRD) [PMID 16169070]; SUMO1 (BIND/IntAct/DIP/BioGRID/HPRD) [PMID 10788439, 10961991, 15931224, 16732283, 19684601, 20534433 and 2 more]; SUMO2 (IntAct/DIP/BioGRID) [PMID 20534433, 32807901]; SUMO3 (BioGRID) [PMID 32807901]; SUPT16H (BioGRID) [PMID 32807901]; SUPT3H (BioGRID) [PMID 18250150]; SUPT5H (IntAct/BioGRID) [PMID 32807901, 34591612]; SUPT6H (BioGRID) [PMID 23443559]; SUPT7L (BioGRID) [PMID 18250150]; SURF4 (BioGRID) [PMID 32807901]; SUSD2 (BIND) [PMID 14980218]; SUV39H1 (HPRD) [PMID 16449642]; SUZ12 (BioGRID) [PMID 32807901]; SV2A (BioGRID) [PMID 32807901]; SYCP2L (BioGRID) [PMID 32807901]; SYCP3 (DIP) [PMID 20534433]; SYK (BioGRID) [PMID 31152661]; SYNCRIP (BioGRID) [PMID 31152661, 32807901]; SYNE1 (BioGRID) [PMID 32807901]; SYNE2 (BioGRID) [PMID 32807901]; SYNE3 (BioGRID) [PMID 34079125]; SYNJ1 (BIND) [PMID 14980218]; SYVN1 (IntAct/BioGRID/HPRD) [PMID 17170702, 21903092, 26254280].
TP53 interacts with TAB1 (BioGRID) [PMID 29653964]; TADA1 (BioGRID) [PMID 18250150]; TADA2A (BioGRID) [PMID 18250150]; TADA3 (BioGRID/HPRD) [PMID 11707411, 17272277, 17452980, 18250150, 23443559]; TAF1 (BIND/BioGRID) [PMID 10359315, 12808131, 15053879]; TAF10 (BIND/BioGRID) [PMID 15750624, 18250150]; TAF1A (BioGRID/HPRD) [PMID 10913176]; TAF1B (BioGRID/HPRD) [PMID 10913176]; TAF1C (BioGRID/HPRD) [PMID 10913176]; TAF4 (BioGRID) [PMID 35831314]; TAF5 (BioGRID) [PMID 15053879, 35831314]; TAF5L (BioGRID) [PMID 18250150]; TAF6 (DIP/BioGRID) [PMID 7809597, 20096117, 35831314]; TAF7 (BioGRID) [PMID 35831314]; TAF9 (DIP/BioGRID/HPRD) [PMID 7761466, 7809597, 10601022, 11278372, 18250150, 26282181]; TAF9B (IntAct/HPRD) [PMID 7761466, 31511497]; TANC1 (BioGRID) [PMID 18677113]; TARS1 (BioGRID) [PMID 32807901]; TAS1R1 (BioGRID) [PMID 32807901]; TBC1D17 (BIND) [PMID 16009130]; TBC1D4 (BioGRID) [PMID 23443559]; TBCK (IntAct/BioGRID) [PMID 32707033]; TBL3 (BioGRID) [PMID 32807901]; TBP (IntAct/BioGRID/HPRD) [PMID 1465435, 7799929, 8083962, 8395834, 8405994, 8497252 and 5 more]; TBPL1 (BioGRID) [PMID 28082682].
TP53 interacts with TBX3 (BIND) [PMID 15735750, 15897882, 16009130]; TBX5 (BioGRID) [PMID 35182466]; TBXA2R (BIND) [PMID 16009130]; TCAF1 (BioGRID) [PMID 32807901]; TCEA1 (BioGRID) [PMID 35831314]; TCEAL1 (BioGRID) [PMID 26186194]; TCEAL4 (BioGRID) [PMID 23443559]; TCERG1 (BioGRID) [PMID 34795231]; TCF4 (IntAct/BioGRID) [PMID 25402006, 25609649]; TCHH (BioGRID) [PMID 32807901]; TCP1 (IntAct/BioGRID) [PMID 22653443, 23443559, 25144556, 35140242]; TDG (BioGRID) [PMID 10961991, 18951877]; TDP2 (BioGRID) [PMID 34795231]; TDRD12 (IntAct) [PMID 22653443]; TEAD2 (BioGRID) [PMID 28205554]; TEC (HPRD) [PMID 15355990]; TECR (BioGRID) [PMID 32807901]; TEP1 (BioGRID/HPRD) [PMID 10597287]; TES (BioGRID) [PMID 32807901]; TESPA1 (BioGRID) [PMID 32807901]; TET2 (BioGRID) [PMID 32807901]; TEX56P (BioGRID) [PMID 32807901]; TFAP2A (BIND/BioGRID/HPRD) [PMID 12226108, 16288208]; TFAP2B (BioGRID) [PMID 21556774]; TFAP2C (BIND/BioGRID/HPRD) [PMID 12226108].
TP53 interacts with TFAP4 (BioGRID) [PMID 19505873]; TFCP2 (BioGRID) [PMID 31501420]; TFDP1 (BioGRID/HPRD) [PMID 8557038, 8816502]; TFEB (BIND) [PMID 15660129, 15674334, 15856012, 15989967, 16009130]; TFF1 (BIND) [PMID 14980218]; TFIP11 (BioGRID) [PMID 26460617, 35831314]; TFPI2 (BioGRID) [PMID 15004035]; TFPT (BIND) [PMID 16009130]; TFRC (BioGRID) [PMID 23443559, 32807901, 34709727]; TGFB1 (BIND) [PMID 16009130]; TGM2 (BioGRID) [PMID 27031960]; TGM3 (BioGRID) [PMID 32807901]; THAP12 (BioGRID) [PMID 12384512]; THAP8 (IntAct/BioGRID/HPRD) [PMID 16169070]; THOC2 (BioGRID) [PMID 32807901]; THRAP3 (BioGRID) [PMID 25144556, 32807901]; THRB (DIP/BioGRID/HPRD) [PMID 8633054, 11258898]; THUMPD1 (IntAct) [PMID 34591642]; TIGAR (BioGRID) [PMID 27626385]; TIMM50 (BioGRID) [PMID 23443559]; TIMP3 (BIND) [PMID 14980218]; TK1 (BIND/IntAct/BioGRID/HPRD) [PMID 15897882, 16169070, 21900206, 32807901]; TKT (BioGRID) [PMID 32807901]; TLE3 (BioGRID) [PMID 32807901]; TLN1 (IntAct/BioGRID) [PMID 34591612].
TP53 interacts with TLR5 (BioGRID) [PMID 32807901]; TM9SF2 (BioGRID) [PMID 32807901]; TM9SF3 (BioGRID) [PMID 32807901]; TM9SF4 (BioGRID) [PMID 32807901]; TMED9 (BioGRID) [PMID 9472029]; TMEM106B (BioGRID) [PMID 32807901]; TMEM165 (BioGRID) [PMID 32807901]; TMEM205 (BioGRID) [PMID 32807901]; TMEM245 (BioGRID) [PMID 32807901]; TMEM258 (BioGRID) [PMID 32807901]; TMEM50B (BIND) [PMID 14980218]; TMEM63B (BioGRID) [PMID 32807901]; TMPRSS11B (BioGRID) [PMID 34709727]; TMPRSS2 (BioGRID) [PMID 34709727]; TMSB4X (IntAct) [PMID 16169070]; TMTC3 (BioGRID) [PMID 32807901]; TMTC4 (BioGRID) [PMID 32807901]; TMUB1 (BioGRID) [PMID 31867855]; TNF (BIND) [PMID 15660129, 15674334, 15856012, 15989967, 16009130]; TNFAIP3 (BIND/BioGRID) [PMID 15660129, 15674334, 15856012, 15989967, 16009130, 23471665 and 1 more]; TNFRSF10B (BIND) [PMID 14623878, 15607964, 15674334]; TNFRSF11B (BioGRID) [PMID 32807901]; TNIK (IntAct/BioGRID) [PMID 32707033]; TNK2 (BioGRID) [PMID 23402884]; TNRC6B (BioGRID) [PMID 32807901].
TP53 interacts with TNS1 (BIND) [PMID 15780936, 16009130]; TOE1 (IntAct) [PMID 19508870]; TOM1 (BIND) [PMID 14980218]; TOP1 (BioGRID/HPRD) [PMID 10468612, 11805286, 18697815, 32807901]; TOP1MT (IntAct/BioGRID) [PMID 25402006]; TOP2A (BioGRID/HPRD) [PMID 10666337, 32807901, 34795231]; TOP2B (BioGRID/HPRD) [PMID 10666337, 34795231]; TOP3A (IntAct) [PMID 22653443]; TOP3B (BioGRID) [PMID 32807901, 34709727]; TOPBP1 (BioGRID) [PMID 21930790, 28439015, 29653964, 31570706]; TOPORS (BIND/IntAct/BioGRID/HPRD) [PMID 10415337, 11842245, 15247280, 16122737, 17290218, 17803295]; TOR1AIP2 (BioGRID) [PMID 23443559]; TOX4 (IntAct/BioGRID) [PMID 34591612]; TP53AIP1 (BIND) [PMID 15897882]; TP53BP1 (BIND/IntAct/DIP/BioGRID/HPRD) [PMID 8016121, 11877378, 12110597, 12351827, 14978302, 14985081 and 15 more]; TP53BP2 (BIND/IntAct/DIP/BioGRID/HPRD) [PMID 8016121, 8668206, 8875926, 14985081, 18275817, 19246451 and 5 more]; TP53I11 (BioGRID) [PMID 32807901]; TP53I3 (BIND) [PMID 15780936, 16009130]; TP53INP1 (BIND/BioGRID/HPRD) [PMID 11511362, 12851404, 14623878, 15607964, 15674334]; TP53RK (BioGRID/HPRD) [PMID 11546806, 12659830, 31110156]; TP63 (IntAct/DIP/BioGRID/HPRD) [PMID 11238924, 16908849, 19345189, 21741598, 21930790, 22575646 and 2 more]; TP73 (BioGRID/HPRD) [PMID 9802988, 9891077, 11238924, 21508668, 21930790, 25417702]; TPM1 (BioGRID) [PMID 25144556]; TPM3 (BioGRID) [PMID 25144556]; TPM4 (BioGRID) [PMID 25144556].
TP53 interacts with TPP2 (BioGRID) [PMID 32807901]; TPT1 (IntAct/DIP/BioGRID) [PMID 21081126, 22157679, 22451927]; TRA2A (BioGRID) [PMID 32807901]; TRA2B (BioGRID) [PMID 32807901]; TRAF1 (IntAct) [PMID 22653443]; TRAF6 (BioGRID) [PMID 27818144]; TRAF7 (BioGRID) [PMID 34775479]; TRAIP (BioGRID) [PMID 27462463]; TRAM1 (BioGRID) [PMID 32807901]; TRAPPC11 (BioGRID) [PMID 20308539]; TRERF1 (BIND) [PMID 15660129, 15674334, 15856012, 15989967, 16009130]; TRIAP1 (BioGRID/HPRD) [PMID 15735003]; TRIM2 (BioGRID) [PMID 35672760]; TRIM23 (BioGRID) [PMID 32227572]; TRIM24 (IntAct/DIP/BioGRID) [PMID 19556538, 22389628, 24820418, 34795231]; TRIM25 (BioGRID) [PMID 27545325, 29379164, 32807901, 33931764]; TRIM27 (BioGRID) [PMID 20972456]; TRIM28 (IntAct/BioGRID) [PMID 17056014, 20858735, 20864041, 32807901, 34795231]; TRIM3 (BioGRID) [PMID 33292295]; TRIM31 (BioGRID) [PMID 34650049]; TRIM32 (BioGRID) [PMID 25146927]; TRIM33 (BioGRID) [PMID 34795231]; TRIM37 (BioGRID) [PMID 36252649]; TRIM39 (BioGRID) [PMID 23213260]; TRIM41 (BioGRID) [PMID 36705889].
TP53 interacts with TRIM45 (BioGRID) [PMID 28542145]; TRIM47 (BioGRID) [PMID 33622324]; TRIM55 (BIND) [PMID 14623878, 15607964, 15674334]; TRIM59 (BioGRID) [PMID 25046164]; TRIM65 (BioGRID) [PMID 27012201, 27249653, 30454706]; TRIM66 (BioGRID) [PMID 31753913]; TRIM67 (BioGRID) [PMID 31239268]; TRIM69 (BioGRID) [PMID 30844644]; TRIM71 (BioGRID) [PMID 31570706]; TRIM72 (BioGRID) [PMID 34788479]; TRIM8 (BioGRID) [PMID 22262183]; TRIML2 (BioGRID) [PMID 33020477]; TRMT10C (BioGRID) [PMID 23443559]; TRMT11 (BioGRID) [PMID 20308539]; TRPM1 (BioGRID) [PMID 32807901]; TRRAP (BioGRID) [PMID 12138177, 18250150]; TSC22D1 (BioGRID) [PMID 22870275]; TSC22D3 (BioGRID) [PMID 25168242]; TSEN34 (BIND) [PMID 16009130]; TSG101 (BioGRID/HPRD) [PMID 11172000]; TSGA10 (BIND) [PMID 15780936, 16009130]; TSPAN10 (IntAct) [PMID 22653443]; TSPAN3 (BioGRID) [PMID 32807901]; TSPAN6 (BioGRID) [PMID 32807901]; TSPO (BIND) [PMID 14980218].
TP53 interacts with TSPY1 (BioGRID) [PMID 29748603]; TSPYL4 (IntAct) [PMID 22653443]; TSR1 (BioGRID) [PMID 32807901]; TTC16 (BioGRID) [PMID 32807901]; TTC38 (BioGRID) [PMID 32807901]; TTK (BioGRID) [PMID 19332559]; TTLL12 (BioGRID) [PMID 32807901]; TTLL5 (BioGRID) [PMID 20308539]; TTLL6 (BioGRID) [PMID 32807901]; TTYH1 (BIND) [PMID 16009130]; TUBA1A (BioGRID) [PMID 23443559]; TUBA1C (IntAct/BioGRID) [PMID 20227041, 23443559, 25144556]; TUBA4A (BioGRID) [PMID 23443559, 32807901]; TUBA8 (BioGRID) [PMID 25144556]; TUBB (IntAct/BioGRID) [PMID 22653443, 23443559, 25144556, 31152661]; TUBB2A (IntAct/BioGRID) [PMID 22653443, 23443559, 25144556, 31152661]; TUBB3 (IntAct) [PMID 22653443]; TUBB4B (BioGRID) [PMID 23443559]; TUBB8 (BioGRID) [PMID 33961781]; TUBG1 (BioGRID) [PMID 23443559]; TUBGCP2 (BioGRID) [PMID 29653964]; TUBGCP6 (BioGRID) [PMID 32807901]; TWIST1 (IntAct/BioGRID) [PMID 18504427, 22975381, 25402006]; TWIST2 (IntAct) [PMID 22975381]; TWNK (IntAct) [PMID 22653443].
TP53 interacts with TXN (BIND/BioGRID) [PMID 15824742, 19681600]; TXNIP (BioGRID) [PMID 23880345, 29378950]; TXNRD1 (BioGRID) [PMID 15824742]; U2SURP (BioGRID) [PMID 32807901]; UBA1 (IntAct/BioGRID) [PMID 20705607, 20864041, 29187402, 32807901, 34795231]; UBA3 (IntAct) [PMID 17098746]; UBA52 (IntAct/DIP/BioGRID/HPRD) [PMID 12421820, 12640129, 17470788, 17592138, 17936560, 18172499 and 13 more]; UBAC2 (BioGRID) [PMID 32807901]; UBB (IntAct/DIP/BioGRID/HPRD) [PMID 12421820, 12640129, 17470788, 17592138, 17936559, 17936560 and 15 more]; UBC (IntAct/DIP/BioGRID/HPRD) [PMID 12421820, 12640129, 17139261, 17159902, 17170702, 17268548 and 30 more]; UBD (BioGRID) [PMID 21396347, 25422469]; UBE2A (DIP/BioGRID/HPRD) [PMID 12640129, 22083959, 24506068, 28031328]; UBE2B (BioGRID) [PMID 22083959]; UBE2D2 (IntAct/BioGRID) [PMID 20705607, 35048531]; UBE2E1 (IntAct) [PMID 29187402]; UBE2H (IntAct) [PMID 20864041]; UBE2I (BIND/IntAct/DIP/BioGRID/HPRD) [PMID 8921390, 9514881, 10380882, 10562557, 10788439, 10961991 and 18 more]; UBE2K (BioGRID/HPRD) [PMID 10634809, 23933584]; UBE2L3 (BioGRID) [PMID 29290977]; UBE2M (IntAct/BioGRID) [PMID 15242646, 17098746]; UBE2N (BioGRID) [PMID 17000756, 19651615]; UBE2O (BioGRID) [PMID 32807901]; UBE2Q1 (BioGRID) [PMID 25987028]; UBE2V2 (IntAct/BioGRID) [PMID 27229929]; UBE3A (IntAct/DIP/BioGRID/HPRD) [PMID 1661671, 7708685, 7724550, 8090726, 8207801, 8380895 and 17 more].
TP53 interacts with UBE3C (BioGRID) [PMID 33083020]; UBE4A (BioGRID) [PMID 35136024]; UBE4B (BioGRID) [PMID 21317885, 24587254, 26673821]; UBR4 (BioGRID) [PMID 23443559]; UBR5 (BioGRID) [PMID 21383020, 23443559, 28689657]; UCHL1 (IntAct/BioGRID) [PMID 18666234, 20395212, 29126443, 32814053]; UFD1 (IntAct/BioGRID) [PMID 21900206]; UFL1 (BioGRID) [PMID 32807901]; UFM1 (BioGRID) [PMID 32807901]; UGT2B15 (BioGRID) [PMID 32807901]; UHRF1 (BioGRID) [PMID 26102039]; UHRF2 (IntAct/BioGRID) [PMID 21952639]; UIMC1 (BioGRID) [PMID 19433585]; ULBP3 (BIND) [PMID 15660129, 15674334, 15856012, 15989967, 16009130]; ULK1 (BioGRID) [PMID 32807901]; ULK3 (IntAct/BioGRID) [PMID 32707033]; UPF1 (BioGRID) [PMID 32807901]; URB1 (BIND) [PMID 14980218]; URB1-AS1 (BIND) [PMID 14980218]; USO1 (BioGRID) [PMID 21147777]; USP10 (BioGRID) [PMID 20096447, 24998844, 30067985, 30940456, 32807901, 35351136]; USP11 (IntAct/BioGRID) [PMID 19615732, 25471832, 33567341, 34141823]; USP15 (BioGRID) [PMID 27893708]; USP21 (BioGRID) [PMID 27561390]; USP24 (BioGRID) [PMID 25578727].
TP53 interacts with USP28 (IntAct/BioGRID) [PMID 22653443, 27371829]; USP29 (IntAct/BioGRID) [PMID 21285945]; USP3 (BioGRID) [PMID 28807825]; USP39 (IntAct/BioGRID) [PMID 19615732]; USP42 (IntAct/BioGRID) [PMID 22085928]; USP49 (BioGRID) [PMID 29748582]; USP5 (BioGRID) [PMID 32807901]; USP7 (BIND/IntAct/DIP/BioGRID/HPRD) [PMID 11923872, 14506283, 15916963, 16402859, 16474402, 16845383 and 30 more]; USP9X (BioGRID) [PMID 31570706]; UTP11 (BioGRID) [PMID 32807901]; UTP14A (BioGRID) [PMID 21078665]; VAPB (BioGRID) [PMID 32807901]; VASP (BioGRID) [PMID 23443559]; VAT1 (BioGRID) [PMID 23443559]; VCP (BioGRID) [PMID 23383273, 23443559, 29540532, 29653964, 32807901, 35831314]; VDR (IntAct/BioGRID) [PMID 20227041]; VHL (BioGRID) [PMID 16678111, 21942715]; VIM (BioGRID) [PMID 25144556]; VIPR2 (IntAct) [PMID 20227041]; VPS13B (BIND) [PMID 15574328]; VPS16 (BioGRID) [PMID 32807901]; VRK1 (IntAct/BioGRID/HPRD) [PMID 10747897, 10951572, 11883897, 15542844, 24492002, 29340707]; VRK2 (BioGRID) [PMID 16704422]; VRK3 (BioGRID) [PMID 28927264, 32807901]; WAC (BioGRID) [PMID 31152661, 32807901, 33868474].
TP53 interacts with WDR1 (IntAct/BioGRID) [PMID 32807901, 34591612]; WDR12 (BioGRID) [PMID 32807901]; WDR3 (BioGRID) [PMID 32807901]; WDR33 (IntAct/BioGRID/HPRD) [PMID 16169070]; WDR36 (BioGRID) [PMID 32807901]; WDR44 (BioGRID) [PMID 32807901]; WDR47 (BioGRID) [PMID 32807901]; WDR48 (IntAct/BioGRID) [PMID 19615732, 32807901]; WDR5 (IntAct/DIP/BioGRID) [PMID 15960975, 19433796, 23870121]; WDR75 (BioGRID) [PMID 32807901]; WDR77 (BioGRID) [PMID 25144556]; WDR82 (IntAct/BioGRID) [PMID 23870121]; WDR91 (BioGRID) [PMID 32807901]; WFS1 (BioGRID) [PMID 32807901]; WNK1 (BIND) [PMID 15735750, 15897882, 16009130]; WRN (BIND/IntAct/BioGRID/HPRD) [PMID 11427532, 12080066, 15735006]; WRNIP1 (BIND) [PMID 15660129, 15674334, 15856012, 15989967, 16009130]; WT1 (IntAct/BioGRID/HPRD) [PMID 8389468, 9556563, 25601757]; WWOX (IntAct/BioGRID/HPRD) [PMID 11058590, 15580310, 16219768, 31315632]; WWP1 (BioGRID) [PMID 27249653]; WWP2 (BioGRID) [PMID 32807901]; XAB2 (BIND/BioGRID) [PMID 16009130, 34795231]; XAF1 (BioGRID) [PMID 25313037]; XBP1 (BIND) [PMID 14980218]; XPC (BioGRID) [PMID 24258024].
TP53 interacts with XPNPEP3 (BioGRID) [PMID 33961781]; XPO1 (IntAct/DIP/BioGRID) [PMID 17268548, 18952844, 23825024, 29653964]; XRCC1 (IntAct/BioGRID) [PMID 15044383]; XRCC5 (BioGRID) [PMID 32807901]; XRCC6 (BIND/IntAct/BioGRID/HPRD) [PMID 11751391, 14980218, 15782130, 32807901]; XRN2 (BioGRID) [PMID 32807901]; YAP1 (BioGRID) [PMID 31501420]; YBX1 (BioGRID/HPRD) [PMID 11175333, 15136035, 21344396, 23443559, 25144556, 32807901]; YBX3 (BioGRID) [PMID 31152661]; YEATS2 (BioGRID) [PMID 34795231]; YES1P1 (BioGRID) [PMID 31152661]; YIPF5 (BioGRID) [PMID 32807901]; YIPF6 (BioGRID) [PMID 32807901]; YTHDC1 (BioGRID) [PMID 32807901]; YTHDC2 (IntAct) [PMID 22653443]; YTHDF1 (BioGRID) [PMID 23443559]; YTHDF2 (BioGRID) [PMID 32807901]; YTHDF3 (BioGRID) [PMID 32807901]; YWHAB (BioGRID) [PMID 17898864]; YWHAE (IntAct/BioGRID) [PMID 18812399, 23443559, 32807901]; YWHAG (IntAct/HPRD) [PMID 15324660, 18812399, 19933256, 22653443]; YWHAH (BIND) [PMID 14980218]; YWHAQ (IntAct) [PMID 22653443]; YWHAZ (IntAct/BioGRID/HPRD) [PMID 9620776, 16376338, 22653443, 35271311]; YY1 (BIND/IntAct/BioGRID) [PMID 15210108, 15295102, 18026119, 22440256, 25402006].
TP53 interacts with YY2 (IntAct/BioGRID) [PMID 25402006]; ZBED4 (BioGRID) [PMID 32807901]; ZBTB16 (BioGRID) [PMID 24821727]; ZBTB17 (BioGRID) [PMID 19901969, 21804610]; ZBTB2 (BioGRID) [PMID 19380588, 33301849]; ZBTB21 (BioGRID) [PMID 34795231]; ZBTB33 (BioGRID) [PMID 25288747, 26183023, 34795231]; ZBTB44 (BioGRID) [PMID 33961781]; ZBTB49 (BioGRID) [PMID 28757384]; ZBTB5 (BioGRID) [PMID 19491398]; ZBTB6 (BIND) [PMID 16009130]; ZBTB7A (BioGRID) [PMID 19244234, 24857950]; ZBTB8A (BioGRID) [PMID 23329847]; ZC3H15 (IntAct/BioGRID) [PMID 34591612]; ZC3H18 (BioGRID) [PMID 29298432]; ZC3H7A (BioGRID) [PMID 30995489]; ZC3HAV1 (BioGRID) [PMID 32807901]; ZCCHC10 (IntAct/BioGRID/HPRD) [PMID 16169070, 31138778]; ZDHHC18 (BioGRID) [PMID 30658672]; ZDHHC23 (BioGRID) [PMID 30658672]; ZDHHC5 (BioGRID) [PMID 32807901]; ZEB1 (BioGRID) [PMID 32807901, 34462429]; ZFAT (BIND) [PMID 14623878, 15607964, 15674334]; ZFP91 (BioGRID) [PMID 32807901]; ZFR (BioGRID) [PMID 32807901].
TP53 interacts with ZFYVE16 (BioGRID) [PMID 29653964]; ZHX1 (BIND/BioGRID) [PMID 15383276]; ZIC3 (IntAct/BioGRID) [PMID 25402006]; ZMIZ1 (BioGRID) [PMID 17584785]; ZMIZ2 (BioGRID) [PMID 17584785]; ZMPSTE24 (BioGRID) [PMID 32807901]; ZMYM2 (BioGRID) [PMID 34795231]; ZMYM4 (BioGRID) [PMID 34795231]; ZMYND11 (BioGRID) [PMID 17721438]; ZNF148 (BioGRID/HPRD) [PMID 11416144]; ZNF177 (BioGRID) [PMID 32807901]; ZNF24 (IntAct/BioGRID/HPRD) [PMID 16169070]; ZNF267 (BioGRID) [PMID 32807901]; ZNF280C (BioGRID) [PMID 32807901]; ZNF302 (BIND/BioGRID) [PMID 16009130, 18307271]; ZNF326 (BioGRID) [PMID 32807901]; ZNF329 (BioGRID) [PMID 32807901]; ZNF384 (BioGRID) [PMID 32807901]; ZNF385A (IntAct) [PMID 17719541]; ZNF398 (BioGRID) [PMID 31521611, 35995868]; ZNF420 (IntAct/BioGRID) [PMID 19377469, 20713054]; ZNF451 (BioGRID) [PMID 32807901, 34795231]; ZNF514 (IntAct/BioGRID) [PMID 24981860]; ZNF598 (BioGRID) [PMID 32807901]; ZNF610 (BIND) [PMID 16009130].
TP53 interacts with ZNF613 (BIND) [PMID 16009130]; ZNF648 (BioGRID) [PMID 32807901]; ZNF668 (BioGRID) [PMID 21852383]; ZNF679 (IntAct/BioGRID) [PMID 27229929]; ZNF814 (BioGRID) [PMID 32807901]; ZNF839 (IntAct/BioGRID) [PMID 27229929]; ZNF880 (BIND) [PMID 16009130]; ZNHIT1 (BioGRID/HPRD) [PMID 17380123]; ZRSR2 (BioGRID) [PMID 32807901]; ZSWIM3 (BioGRID) [PMID 32807901]; ZWINT (BioGRID) [PMID 23443559, 34900978]; ZYX (BioGRID) [PMID 32807901].
TP53 is in a complex with AXIN1 (CORUM) [PMID 15526030, 17210684]; BARD1 (CORUM) [PMID 15782130]; BCL2 (CORUM) [PMID 12667443]; BCL2L1 (CORUM) [PMID 12667443]; BLM (CORUM) [PMID 15064730]; CCDC8 (CORUM) [PMID 24793695]; CDK1 (CORUM) [PMID 7624128]; CDKN1A (CORUM) [PMID 7624128]; COPS2 (CORUM) [PMID 11285227]; COPS3 (CORUM) [PMID 11285227]; COPS4 (CORUM) [PMID 11285227]; COPS5 (CORUM) [PMID 11285227]; COPS6 (CORUM) [PMID 11285227]; COPS7A (CORUM) [PMID 11285227]; COPS8 (CORUM) [PMID 11285227]; CUL7 (CORUM) [PMID 24793695]; CUL9 (CORUM) [PMID 24793695]; DAXX (CORUM) [PMID 17210684]; EP300 (CORUM) [PMID 11070080]; ESR1 (CORUM) [PMID 10766163]; FBXW8 (CORUM) [PMID 24793695]; FHL2 (CORUM) [PMID 16343438]; FOXO3 (CORUM) [PMID 14976264]; GPS1 (CORUM) [PMID 11285227]; HIPK2 (CORUM) [PMID 15526030, 16343438, 17210684].
TP53 is in a complex with MDM2 (IntAct/CORUM) [PMID 10766163, 11070080, 14681455, 14707283, 15210108, 18172499 and 3 more]; MDM4 (IntAct) [PMID 14681455, 14707283, 19521340, 23002429, 30689920]; MSH2 (CORUM) [PMID 15064730]; MSH6 (CORUM) [PMID 15064730]; NUMB (CORUM) [PMID 18172499]; OBSL1 (CORUM) [PMID 24793695]; RAD51 (CORUM) [PMID 15064730]; RBX1 (CORUM) [PMID 24793695]; SIRT1 (CORUM) [PMID 11672523]; SP1 (CORUM) [PMID 15674334]; TFIP11 (CORUM) [PMID 26460617]; TSPY1 (CORUM) [PMID 29748603]; USP7 (CORUM) [PMID 26460617, 29748603]; XRCC6 (CORUM) [PMID 15782130]; YY1 (CORUM) [PMID 15210108].